Relations of Homo sapiens DNAI4 in curated interaction databases, through Pathway Commons

DNAI4 interacts with CIT (BioGRID) [PMID 31586073]; MTDH (BioGRID) [PMID 22199357].